# lysosomal membrane organization

Organism: Dictyostelium discoideum
Source: Gene Ontology annotations
Aspect: biological process
Evidence codes: IMP mutant phenotype

A process that is carried out at the cellular level which results in the assembly, arrangement of constituent parts, or disassembly of a lysosomal membrane. A lysosomal membrane is the lipid bilayer surrounding the lysosome and separating its contents from the cell cytoplasm.

Genes annotated directly (1):
- DDB_G0290971 (hypothetical protein): involved in, IMP PMID:37070811

Further genes annotated to more specific terms (1):
- prpf4B (DYRK family protein kinase)

Identifier: GO:0097212
Synonyms: lysosomal membrane organisation; lysosome membrane organization
Parent terms: is a membrane organization; part of lysosome organization
Child terms with annotated genes: multivesicular body-lysosome fusion (1)
